# metal resistance: normal (zinc(2+))

Organism: Candida albicans SC5314
Source: Candida Genome Database phenotype annotations

Genes whose perturbation gives this phenotype (1):
- PEP7 (Pep7p): null, heterozygous diploid, classical genetics PMID:17005990

Parent terms: is a metal resistance: normal
